GO term: sigma factor antagonist complex
Species: Pseudomonas aeruginosa PAO1
Database: Gene Ontology annotations
Description: A protein complex which is capable of sigma factor antagonist activity.
Identifier: GO:1903865
Parent terms: is a transcription regulator complex
Aspect: cellular component
Evidence codes: IBA biological aspect of ancestor

Genes annotated directly (2):
- rpoD (RNA polymerase sigma factor RpoD): part of, IBA
- rpoS (RNA polymerase sigma factor RpoS): part of, IBA
